MELAS syndrome
Homo sapiens, Alliance of Genome Resources disease annotations

A mitochondrial encephalomyopathy that is characterized by mitochondrial myopathy, encephalopathy, lactic acidosis, and stroke-like episodes, has symptom myalgia, motor weakness, headaches, seizures, and stroke-like episodes with acute hemiparesis and severe headaches, and develops_from mutation in mitochondrial genes including MT-TL1, which encodes tRNA proteins.

Identifier: DOID:3687
Synonyms: JUVENILE MYOPATHY, ENCEPHALOPATHY, LACTIC ACIDOSIS AND STROKE; MELAS; mitochondrial encephalomyopathy, lactic acidosis, and stroke-like episodes; Mitochondrial Myopathy, Encephalopathy, Lactic Acidosis, And Stroke-Like Episodes; mitochondrial myopathy-encephalopathy-lactic acidosis-stroke; mitochondrial myopathy, lactic acidosis, stroke-like episode
Parent terms: is a brain small vessel disease; is a syndrome; is a mitochondrial encephalomyopathy; is a Metabolic Brain Diseases, Inborn
Evidence codes: IAGP association of genotype and phenotype; IEA electronic annotation

Associated genes (5):
- MT-TL1 (mitochondrially encoded tRNA leucine 1 (UUA/G)): implicated via orthology, IEA based on mt-Tl1 (Mmu)
- MT-CO3 (mitochondrially encoded cytochrome c oxidase III): implicated, IAGP PMID:18587274
- MRM2 (mitochondrial rRNA methyltransferase 2): implicated via orthology, IEA based on MRM2 (Sce)
- MT-ND1 (mitochondrially encoded NADH dehydrogenase 1): implicated, IAGP PMID:15466014
- MT-ND5 (mitochondrially encoded NADH dehydrogenase 5): implicated, IAGP PMID:10589546; IAGP PMID:18587274; IAGP PMID:21850008
